# mmu-miR-34c

Organism: Mus musculus
Source: miRecords validated targets

Validated targets (1):
- Runx2 (runt related transcription factor 2): PMID 21628588
